Organism: Homo sapiens
Source: Gene Ontology annotations
Aspect: biological process
Evidence codes: IBA biological aspect of ancestor; IEA electronic annotation; ISS sequence or structural similarity; NAS non-traceable author statement; TAS traceable author statement

Genes annotated directly (9):
- CRTAC1 (cartilage acidic protein 1): involved in, IBA
- EFNA5 (ephrin A5): involved in, ISS
- NRCAM (neuronal cell adhesion molecule): involved in, NAS PMID:8812479
- CNTN4 (contactin 4): involved in, TAS PMID:15106122
- EPHA5 (EPH receptor A5): involved in, ISS
- SEMA5A (semaphorin 5A): involved in, ISS
- AMIGO1 (adhesion molecule with Ig like domain 1): involved in, IEA; ISS PMID:12629050
- TNFRSF21 (TNF receptor superfamily member 21): involved in, IEA
- CASP3 (caspase 3): involved in, IEA

Genes annotated directly: involved in, ISS; IEA (5):
- CDK5R1 (cyclin dependent kinase 5 regulatory subunit 1)
- EPHB2 (EPH receptor B2)
- EPHB3 (EPH receptor B3)
- RTN4 (reticulon 4)
- ARHGAP35 (Rho GTPase activating protein 35)

Further genes annotated to more specific terms (3):
- EPHA3 (EPH receptor A3)
- EPHA4 (EPH receptor A4)
- MEGF8 (multiple EGF like domains 8)

GO term: axonal fasciculation
The collection of axons into a bundle of rods, known as a fascicle.
Identifier: GO:0007413
Parent terms: is a neuron recognition; is a neuron projection fasciculation; part of axon development
Child terms with annotated genes: fasciculation of sensory neuron axon (3); fasciculation of motor neuron axon (2)
